achromatopsia 2
Mus musculus, Rat Genome Database disease ontology annotations

An achromatopsia that has material basis in homozygous or compound heterozygous mutation in the CNGA3 gene on chromosome 2q11.

Identifier: DOID:0110007
Synonyms: ACHM2; CNGA3-RELATED RETINOPATHY; RMCH2; Rod monochromacy 2; Rod monochromatism 2; total color blindness
Parent terms: is a autosomal recessive disease; is a achromatopsia
Evidence codes: IAGP association of genotype and phenotype; ISO sequence orthology

Genes annotated directly (1):
- Cnga3 (cyclic nucleotide gated channel alpha 3): IAGP from MouseDO; ISO from CTD; ISO from OMIM; 1 more
